Organism: Rattus norvegicus
Source: Rat Genome Database disease ontology annotations
Evidence codes: ISO sequence orthology; ISS sequence or structural similarity

Genes annotated directly (1):
- Tbc1d20 (TBC1 domain family, member 20): ISO from OMIM; ISO from ClinVar PMID:25741868; ISS from MouseDO

Disease: Warburg micro syndrome 4
A Warburg micro syndrome that has material basis in autosomal recessive inheritance of homozygous or compound heterozygous mutation in the TBC1D20 gene on chromosome 20p13.
Identifier: DOID:0110719
Synonyms: micro syndrome 4; WARBM4
Parent terms: is a Warburg micro syndrome
